Signature: EmbryonicStemCell_Xu09_34genes
Species: Homo sapiens
Database: GeneSigDB
Description: Table S9A Cardiomyocyte specific genes identified by 3 studies (Beqqali et al  Synnergren  and this study) 
Tissue: Embryonic Stem Cell
Study organism: Human
Platform: Illumina HumanWG 6 V3
Source paper: PMID 19658189, TableS9a1

Genes (33):
ACTN2, APOBEC2, ATP2A2, CAMK2B, CKM, CRIP2, CSRP3, HSPB3, HSPB7, LAMA4, MASP1, MB, MYBPC3, MYH6, MYL3, MYL4, MYL7, MYOM1, PLN, PPP1R12B, PPP1R14C, RRAD, SLC8A1, SMPX, SMYD1,
SORBS2, SYNPO2L, TMOD1, TNNC1, TNNT2, TRIM55, TRIM63, UNC45B
